Transcription factor: ZNF2 (zinc finger protein 2)
Species: Homo sapiens
Database: TFLink, small- and large-scale evidence

Targets (1044):
LRRC23, KIAA1586, ACOX3, TIPIN, UBAC2, MYO9B, KCNJ11, TMEM14A, MGAT1, P2RX5, TRAPPC3, COX7A2, PURB, IGHMBP2, LMTK2, BANF1, UBTD1, FAM20B, LIN9, ARHGEF7, WDR47, MED11, FANCD2, KCTD21, GABBR1,
PKNOX1, ZNF714, TUBA4A, PCDHGB1, PAAT, PSMD14, FKBP15, ARHGAP26, SPATA33, UFC1, SMG5, DDN, GRIN2A, DTWD1, AURKAIP1, KCTD19, MAX, RPL41, STX16-NPEPL1, KYAT3, RNF150, NUCKS1, PMPCB, KATNB1, SERPINI1,
KRTAP5-5, POU6F2, ASPHD1, KLHL32, STK17B, DLAT, DMAP1, GTPBP3, LETM2, FGD6, TSKU, ERBB3, ALG10B, PIK3R2, PEMT, GNA13, PDE8A, DRG2, SRCAP, ZEB2, PDZD9, PIK3R3, EIF2D, THAP1, PFKFB3,
SMARCD3, NEURL3, CPLX2, NCBP2AS2, ZCCHC2, GUCD1, SNRPE, CALM1, THG1L, LETMD1, AP1G2, PRKAA1, CRHR1, RYR2, TMEM161B, FRS2, LRFN2, ZNFX1, AARS1, CNTNAP2, PSIP1, ZBTB22, UROD, KLHL3, METTL1,
ESS2, FANCC, AKAP1, PTPRK, CIB4, SCYL3, RERE, CRBN, RERG, TNPO1, MARK1, PTCH1, SELENOH, PXYLP1, ZDHHC17, HEXIM1, PPP1R9A, RBL1, RNPS1, CCNI, WASHC2C, DAO, TEDC2, ANP32E, PBX3,
CACNA1H, MARCHF7, SMARCD2, MAGOH, SCAI, FAM107B, PPCDC, NDUFA2, HOXC5, CDH24, AP3M2, VTA1, TXNDC15, PTPRZ1, RASD2, PLEKHG5, CDK5RAP1, TRMT44, ZNF335, PCED1A, GHR, DNAJC16, NCOA4, PREP, PRAME,
ADAMTS3, TLE3, ST3GAL3, CUL4A, TEFM, TSPAN9, CACNA1A, BABAM2, MRTO4, PCDHB2, DPYSL3, ETV2, MMS19, MSC, DYRK4, PHF20, PIP5K1B, ALG14, ARV1, PLEC, PROSER3, GSTK1, AMD1, NCAPH, MRPL54,
CHMP7, LZTR1, SLC4A1AP, ADRA2A, RAB26, KPNA1, RBMX, ZBED8L, EIPR1, PRKCSH, STX4, ENPP3, ATP5MC2, LRRC8C, NELFE, ZNF792, PDLIM2, CASP9, EPM2AIP1, TSC22D2, SKIC8, TATDN3, INTS1, DPY19L1, TXLNB,
CSTPP1, BORCS8, PTK7, TPGS1, PRPF18, JADE2, BOD1L1, ERBIN, SLC39A3, IL15RA, TNFRSF10C, TMEM39B, FAM241B, GLA, MYG1, KIF22, ZBTB35, RARS1, ETV4, NUDT18, EIF1AD, STARD10, MAN2A2, TXNIP, MTRFR,
SLC6A1, SMAD6, SMIM10, SSH1, CTPS1, FAM114A2, KIAA0319, ATP6V0A1, KCTD10, GMNN, PDXK, POGK, CCND1, PAPOLA, DTNB, NELL2, SAMD10, STOX1, NUP62, BNIP3, RAP1GAP2, RHBDF1, EMX2, ZNF667, TRUB1,
MRPL30, CRELD1, PNP, POLD1, MARCHF6, ARNT, HNRNPH2, SH2D7, MRPL27, GNAL, SMARCC2, VEZT, NCOA7, LPCAT4, NSL1, HAUS8, RTL8B, IRX3, UBE2D4, TIAL1, PROX1, TEDC1, SCRN2, SMIM26, PDZD7,
SOCS1, DPP8, PEAK1, UBE3B, HDAC2, KIAA1191, GNB5, SNAI1, CCDC88C, MRPL4, RHEBL1, IL12B, ALDOA, HDGFL3, PDCD10, RABEP1, GORASP2, FNDC5, ID2, WNT1, KCNQ4, SKIC2, BRF1, AAAS, ARHGAP22,
EIF2AK4, GPR3, NR1H3, DTD1, EME1, PSMC4, SYNPO2, PLAAT1, TTC13, CYB561D1, MRPL39, TCF3, TMEM219, SLC38A2, TARS2, DUS1L, PLEKHG1, GBA1, PPM1H, MIR9-1HG, ZNF3, EXOSC3, ANP32B, FKBP1A, PPP2R3A,
MTMR9, MET, ADGRG7, VPS16, TNS2, SUGCT, PSTK, DDX55, MLEC, PARP6, EEF1AKMT3, PCDHGB5, GLIPR1L1, SMIM10L1, MMAB, CYB5D2, AKT3, GATAD2B, NCBP2, NFE2L1, GRN, COQ10A, BBIP1, IFT56, SLC30A6,
HDGF, MVK, MRPL13, PLCXD2, ITGA5, CELF4, IK, MRO, BRWD1, ERO1B, UBTF, SOCS3, NBPF12, PRRC2A, INTS12, CLASP2, NOSIP, MTRF1, TP53BP2, CZIB, TBC1D4, ELL, ZNF212, MLH1, SHOC2,
PRMT3, TMEM248, TRAFD1, PCDHB3, CENPP, RPL15, CABLES2, SPTB, GEMIN5, CTNNA1, NUFIP1, MTBP, ARRDC2, RBM28, DOC2A, SMIM13, LDHA, ZNF30, DIAPH1, FAM227B, ITGAE, TIPARP, KDM8, RALGDS, ZNF225,
PAFAH2, CDK16, SNX17, MKLN1, UBE3D, NR2F6, DOCK7, TUT1, C11orf71, RBM7, SLF2, ISG20, ZNF704, EIF4G1, SETD5, C5orf15, ST7, POP4, TMEM101, PEG10, BRD8, TENT2, EMC1, YBX3, FLNA,
MAPK1IP1L, ACADSB, HDAC5, RPL5, SLC33A1, IRF9, NBL1, GINS3, DOHH, FTCD, ZNF644, ZNF860, AP1G1, ZBTB45, TLCD3B, TSC22D1, SLC17A5, BRPF1, TTLL7, FBXL18, GINS1, MFGE8, SUPT7L, HACL1, TASOR2,
TSC1, SRRM1, NTF3, GSTCD, SYMPK, SLC24A1, CACUL1, RCAN3, TMEM41A, SERBP1, CHMP1A, NAV2, WIPI2, COPZ1, ZNF345, DPP9, TRDMT1, MAP3K21, MRM3, MYL6, EIF2B4, ADAM15, C22orf31, LTBP3, KIF20A,
C19orf12, BTG1, ROGDI, MTO1, ARSA, SRGAP3, CCSER1, GPR85, SPG7, SCCPDH, SLC36A1, MYCL, ZNF674, DAGLB, PPP1R3E, OGDH, USP35, KCNQ2, COQ3, FGF7, HOOK1, ZMPSTE24, ATP5MC1, BRD4, GLI3,
ANKRD52, FCHO2, ALDH1A2, ZZEF1, COMMD2, WDR26, H4C1, STAU2, BBS4, PA2G4, KIFAP3, ANKRD2, PEX3, PDK2, TBCB, VPS51, KLHL17, THUMPD3, TMCC2, DUSP1, TOP3B, TFDP1, NSG1, RAC3, DENND2A,
LRRC59, CDC25C, FAAP20, BRF2, MRPL42, TNRC6C, IFT38, MTERF4, PCID2, TMEM79, GALNT11, RBM41, CTNNB1, PRELID1, LRRC36, DYRK1A, ZNF511, COMMD3, ISG20L2, AP3B2, ZNF91, MITD1, SAP30L, UMPS, NFKBID,
CHD1L, MEF2A, GTF2B, DDX19B, STEAP1, TENM3, KCTD5, ZSWIM8, COX16, ANKRD13D, INTS14, GTF3C5, ZNF217, NOL8, CCDC174, SHARPIN, PDCD2L, SP7, RBM22, GPAM, MAPKAPK5, ARRB1, DHX16, MAGOHB, HINT3,
SIRT6, ABT1, HOMER1, SLC44A1, GLCE, SPINT2, SORBS1, CCDC25, MAP3K5, TMEM128, ACAT2, CNOT6L, NUDT19, RNF185, ANKRD18B, SMARCC1, HOMER2, EIF4ENIF1, GGA3, CLK3, SYT12, NME2, LMAN2, GPCPD1, TRIAP1,
MTMR2, IFT57, MIF, NDUFA6, MFAP3, STUM, IL10RA, PFAS, TAB2, RAC1, SAMD4B, ABCA4, FOXJ1, TRIP4, RPTOR, YJU2, VPS25, JMJD1C, PARL, STX3, COX5A, ATXN2L, CEP170, IL1RAP, ADRA1A,
ODAD2, TRUB2, MCOLN3, POLR2J3, CDK12, CDKN2C, UBE2I, FAM53C, UPK3BL1, ARHGAP5, ZFP30, B4GAT1, KCTD9, KANSL2, GATC, HDAC7, AHCYL1, ACHE, VPS45, GIPC1, DRC8, HS3ST3A1, SRRM2, SPATS2, CDC73,
PRKAR1A, NPL, ABCA2, UBB, WASHC2A, COMMD3-BMI1, IRF1, NKAPD1, PPIH, MAP7, NFIB, PANK1, KRABD3, MXI1, SMUG1, PHF8, CASP8, KCNB1, HDAC1, MAF1, THUMPD1, PIH1D2, HSPB6, SMG7, ATRX,
AMACR, RBKS, DIXDC1, LRRC37B, TMEM127, FLT3LG, RPL26L1, CCDC194, MRPS31, TTLL4, CNIH3, METTL15, MMP25, BUD31, SFSWAP, PPAN, SLC60A1, CORO1A, CLPTM1, SEMA6A, ABL1, NOL12, KAT6B, BCCIP, FAM124A,
STAT6, KGD4, BCAR1, PCLAF, ZNF385A, NFE2L2, VAV3, HUS1, SGCE, UROS, SLC1A3, GLOD4, REPS1, IRAK1BP1, AP4M1, SLC9A1, EFNA1, ROBO3, C17orf75, TSC22D4, GTPBP10, CNOT6, EFHC1, CETN3, STIP1,
MAST4, HSD17B4, ELOVL1, KCNK1, ZNF260, H3-3A, DCAF7, NPTX1, CLN3, TACO1, STAG1, DYNC2I2, CDK19, KMT2D, NRXN2, PRPF40B, PIGG, CHIT1, SIM1, RAB2A, MED22, SUPT5H, GPHRA, METTL26, EMC3,
TRIP12, PPFIBP2, ZNF367, CCNC, ANKRD24, PIK3C3, PAWR, MEF2B, GSE1, NSD3, COLGALT2, GFI1B, ISLR2, RPS27, RINT1, MRPL22, ATXN10, CDK18, ZNF623, NEBL, PRCC, FBXL2, ERLIN2, ST6GAL2, ISCA1,
RPL29, CUL2, EXTL3, SLC39A11, RBM18, HOXB7, SMIM7, MAP7D1, COQ4, ZBTB18, XKR6, EIF1, RASGRF2, RPS3, DNAI1, RNF43, SVOP, ZNF827, CMBL, PRKCI, CSNK1D, TRMO, ZSCAN26, ABCA3, GON4L,
ADAMTS19, CIMIP5, ITGA3, KIFBP, HCST, MYH9, PGBD2, PDS5A, SLX9, CCNJL, ZCCHC4, THRB, BCKDK, TSHZ2, WDR25, IPO8, RNF216, RAB11FIP3, RAPGEF3, ZC3H6, ISY1, TMOD2, CCDC22, ANO8, C1QTNF1,
C17orf58, SPSB3, IFTAP, C10orf67, RPL7A, INKA1, LRWD1, ZNF284, ABCD3, UBR2, SYNCRIP, ARHGAP28, LINGO1, CCT2, RNF24, INTS8, CCN1, TMEM259, ATAD3A, MED23, INO80B, LASP1, ADGRV1, DTX4, ACP2,
ZNF140, CRKL, UCP2, DNPH1, LIN54, AMMECR1L, MRPL48, PNPLA3, DNAH2, IKZF5, RIMOC1, PRTFDC1, MRPL21, PHF3, REEP3, PPP2R5C, CIPC, FBXO36, HOXD3, PARK7, BBX, GNPNAT1, CPVL, ZCCHC24, MYOM3,
TBL3, H1-10, VIM, FHIP2B, SNRPD3, MPLKIP, CBX4, KCTD14, DNAJB12, CACNB3, GPALPP1, DAZAP2, ANKRD27, IRF6, USP22, C14orf93, CAMSAP1, YWHAE, MCRIP2, ZNF341, PCDH1, BTD, SIRT4, SECISBP2L, RIOX1,
PPP2R2A, STX16, GGPS1, SDCBP2, NUFIP2, SCYL1, NPAS3, DNAJB4, SAMD4A, SLC25A51, LNPEP, TYW1B, ARAP1, NDUFC1, NECTIN2, FAM193B, PDXDC1, METTL25B, NUDC, RPL36, ACBD3, ZKSCAN3, ANKRD54, NUDT3, ZNF45,
DENND4A, CCDC177, KCNIP2, TMEM35B, SEC22B, PEX10, BNIP1, CALM3, CDC42BPA, ERMP1, NUBP1, TMEM255A, POC5, GNB2, URGCP, MCM7, MCRS1, RAB24, RRAGA, ADD2, SLC9A7, SARAF, FUBP1, CDKN2AIP, PEX39,
SHPRH, ARID4B, PCDHGA6, FGF13, GATA3, GPC6, ADAP2, IFFO2, FYN, CLPB, MRPL1, SLC25A53, SLC25A16, CITED2, DBNDD2, ZNF721, ZSCAN31, MAN2C1, HDAC10, NUBP2, THAP11, RPS9, MPHOSPH9, SLC31A1, SERP1,
RAB11A, INO80B-WBP1, CDCA2, FNTB, DEF8, ACBD7, RSPH4A, APBB2, AMPH, FAM184A, LTA4H, ZNF227, KPNA3, SOAT1, REXO4, VWA7, FGD4, PPP1CC, RNF217, RNF146, RBPMS, PRRG2, CCDC107, RFXANK, MRPL44,
ADRM1, PARN, GOLGA3, PDZD2, AK4, ELK4, SPAG4, MRRF, ALKBH3, R3HDM2, LSG1, CDK9, GPATCH3, MGRN1, ADAT2, FRMD4B, XPOT, APBA3, FOXJ3, ANXA11, CS, KDM1A, ENPP1, CENPT, HMG20A,
HOOK2, POGLUT1, TMTC2, ATF5, DECR2, MED26, REEP5, RBMXL1, PHAX, CALM2, CD72, STYK1, IL4I1, CANX, TP53TG5, FNDC3A, P3H3, DDX59, TSFM
